Organism: Saccharomyces cerevisiae S288C
Source: Gene Ontology annotations
Aspect: biological process
Further genes annotated only to more specific terms: 696
Evidence codes: IEA electronic annotation

Genes annotated directly (1):
- MRN1 (Mrn1p): involved in, IEA

GO term: regulation of RNA metabolic process
Any process that modulates the frequency, rate or extent of the chemical reactions and pathways involving RNA.
Identifier: GO:0051252
Synonyms: regulation of RNA metabolism
Parent terms: is a regulation of nucleobase-containing compound metabolic process; is a regulation of macromolecule metabolic process
Regulates: regulates RNA metabolic process
Child terms with annotated genes: regulation of RNA stability (70); negative regulation of RNA metabolic process (194); positive regulation of RNA metabolic process (446); regulation of mRNA metabolic process (86); regulation of tRNA metabolic process (2); regulation of snRNA pseudouridine synthesis (2); regulation of rRNA processing (8); regulation of RNA biosynthetic process (623)
